Organism: Mus musculus
Source: miEAA, miRWalk GO mature

microRNAs (14):
- mmu-let-7b-5p
- mmu-miR-122-5p
- mmu-miR-130a-3p
- mmu-miR-134-5p
- mmu-miR-15a-5p
- mmu-miR-17-5p
- mmu-miR-24-3p
- mmu-miR-26a-5p
- mmu-miR-30e-5p
- mmu-miR-324-3p
- mmu-miR-340-5p
- mmu-miR-425-5p
- mmu-miR-758-3p
- mmu-miR-7b-5p

microRNA set: GO0048568 embryonic organ development
